GO term: negative regulation of establishment of T cell polarity
Species: Gallus gallus
Database: Gene Ontology annotations
Description: Any process that stops, prevents or reduces the frequency, rate or extent of establishment of T cell polarity.
Identifier: GO:1903904
Synonyms: down regulation of establishment of T cell polarity; down regulation of establishment of T lymphocyte polarity; down regulation of establishment of T-cell polarity; down regulation of establishment of T-lymphocyte polarity; down regulation of T cell polarization; down regulation of T lymphocyte polarization
Parent terms: is a negative regulation of T cell activation; is a regulation of establishment of T cell polarity
Regulates: negatively regulates establishment of T cell polarity
Aspect: biological process
Evidence codes: ISS sequence or structural similarity

Genes annotated directly (1):
- RIPOR2 (RHO family interacting cell polarization regulator 2): involved in, ISS
